Organism: Gallus gallus
Source: Gene Ontology annotations
Aspect: biological process
Evidence codes: IEA electronic annotation

Genes annotated directly (1):
- PKD2L1 (polycystin 2 like 1, transient receptor potential cation channel): involved in, IEA

GO term: detection of chemical stimulus involved in sensory perception of sour taste
The series of events required for a sour taste stimulus to be received and converted to a molecular signal.
Identifier: GO:0001581
Synonyms: perception of sour taste, detection of chemical stimulus; perception of sour taste, sensory transduction of chemical stimulus; sensory detection of chemical stimulus during perception of sour taste; sensory detection of sour taste; sensory transduction of chemical stimulus during perception of sour taste; sensory transduction of sour taste
Parent terms: is a detection of chemical stimulus involved in sensory perception of taste; part of sensory perception of sour taste
